# GO0031122 cytoplasmic microtubule organization

Organism: Mus musculus
Source: miEAA, miRWalk GO mature

microRNAs (7):
- mmu-miR-340-5p
- mmu-miR-26a-5p
- mmu-miR-541-5p
- mmu-miR-30e-5p
- mmu-miR-297a-5p
- mmu-miR-181a-5p
- mmu-miR-425-5p
